# positive regulation of canonical NF-kappaB signal transduction

Organism: Xenopus tropicalis
Source: Gene Ontology annotations
Aspect: biological process
Evidence codes: IBA biological aspect of ancestor; IEA electronic annotation; ISS sequence or structural similarity

Any process that activates or increases the frequency, rate or extent of a canonical NF-kappaB signaling cascade.

Genes annotated directly (3):
- prkcb (protein kinase C beta): acts upstream of or within, ISS
- xiap (X-linked inhibitor of apoptosis): acts upstream of or within, ISS
- tifa (TRAF-interacting protein with forkhead-associated domain): acts upstream of or within, IEA; ISS

Genes annotated directly: acts upstream of or within, IEA (12):
- eda2r (ectodysplasin A2 receptor)
- tlr3 (toll like receptor 3)
- tnfrsf19 (tumor necrosis factor receptor superfamily member 19)
- lurap1l (leucine rich adaptor protein 1-like)
- edar (ectodysplasin A receptor)
- irak1bp1 (interleukin 1 receptor associated kinase 1 binding protein 1)
- mtdh (metadherin)
- trim32 (tripartite motif containing 32)
- ltbr (lymphotoxin beta receptor)
- traf5 (TNF receptor associated factor 5)
- tradd (TNFRSF1A-associated via death domain)
- myd88 (myeloid differentiation primary response 88)

Genes annotated directly: acts upstream of or within, IEA | involved in, IBA (5):
- eda (ectodysplasin A)
- lurap1 (leucine rich adaptor protein 1)
- map3k7 (mitogen-activated protein kinase kinase kinase 7)
- ripk2 (receptor interacting serine/threonine kinase 2)
- traf2 (TNF receptor associated factor 2)

Genes annotated directly: involved in, IBA (33):
LOC105947414, trim59, tab2, tirap, card11, traf3ip2, faslg, nod1, tnfsf10l, tab3, LOC100494223, tnfsf10, ikbkg, lta, tnf, tnfsf15, ltb, trim62, akap13, malt1, rbck1, tnfsf14, LOC100491693, tnfsf11, cd40lg,
card9, LOC101733659, chuk, card14, trim13, ikbkb, ror1, tnip2

Identifier: GO:0043123
Synonyms: activation of I-kappaB kinase/NF-kappaB cascade; positive regulation of I-kappaB kinase/NF-kappaB cascade; positive regulation of I-kappaB kinase/NF-kappaB signaling; up regulation of I-kappaB kinase/NF-kappaB cascade; up-regulation of I-kappaB kinase/NF-kappaB cascade; upregulation of I-kappaB kinase/NF-kappaB cascade
Parent terms: is a regulation of canonical NF-kappaB signal transduction; is a positive regulation of intracellular signal transduction
Regulates: positively regulates canonical NF-kappaB signal transduction
